Cell type: Oligodendrocyte precursor cell, Ventromedial hypothalamus (VMHvl)
Species: Mus musculus
Database: CellMarker 2.0
Cell Ontology: CL:0002453
Papers: Multimodal Analysis of Cell Types in a Hypothalamic Node Controlling Social Behavior. Cell 2019 (PMID 31626771)
Tissue: Ventromedial hypothalamus (VMHvl)
Condition: normal

Marker genes (1):
- Pdgfra (platelet derived growth factor receptor, alpha polypeptide): experiment (PMID 31626771)
